# nitric oxide catabolic process

Organism: Candida tropicalis MYA-3404
Source: Gene Ontology annotations
Aspect: biological process
Evidence codes: IEA electronic annotation

The chemical reactions and pathways resulting in the breakdown of nitric oxide, nitrogen monoxide (NO), a colorless gas only slightly soluble in water.

Genes annotated directly (1):
- CTRG_02659 (uncharacterized protein): acts upstream of or within, IEA

Identifier: GO:0046210
Synonyms: nitric oxide breakdown; nitric oxide catabolism; nitric oxide degradation
Parent terms: is a catabolic process; is a nitric oxide metabolic process
